proton-transporting V-type ATPase, V0 domain
Dictyostelium discoideum, Gene Ontology annotations

A protein complex that forms part of a proton-transporting V-type ATPase and mediates proton transport across a membrane. The V0 complex consists of at least four different subunits (a,c,d and e); six or more c subunits form a proton-binding rotor ring.

Identifier: GO:0033179
Parent terms: is a proton-transporting two-sector ATPase complex, proton-transporting domain; part of proton-transporting V-type ATPase complex
Child terms with annotated genes: vacuolar proton-transporting V-type ATPase, V0 domain (1)
Aspect: cellular component
Evidence codes: IEA electronic annotation

Genes annotated directly: part of, IEA (5):
DDB_G0274141, vatP, vatM, vatD-1, vatD-2
